Organism: Homo sapiens
Source: Enrichr library PFOCR Pathways 2023
Set type: genes read from a pathway figure of a published paper
Resource: https://pfocr.wikipathways.org/

Genes (9):
- CD4 (CD4 molecule)
- PTEN (phosphatase and tensin homolog)
- SYK (spleen associated tyrosine kinase)
- IRF4 (interferon regulatory factor 4)
- CREM (cAMP responsive element modulator)
- STAT3 (signal transducer and activator of transcription 3)
- SRSF1 (serine and arginine rich splicing factor 1)
- CD44 (CD44 molecule (IN blood group))
- LCK (LCK proto-oncogene, Src family tyrosine kinase)

Set: PMC5967272 F1
Study: PMC5967272
